Gene set: Orexin receptor pathway
Species: Homo sapiens
Database: Harmonizome dataset WikiPathways Pathways 2024
Link: https://www.wikipathways.org/pathways/WP5094.html
Set type: pathway
Association: protein-pathway associations from curated pathways
Measurement: association by literature curation

Genes (88):
- CGA (glycoprotein hormones, alpha polypeptide)
- ADIPOQ (adiponectin, C1Q and collagen domain containing)
- RPS6KA1 (ribosomal protein S6 kinase A1)
- BMPR1A (bone morphogenetic protein receptor type 1A)
- DYNLT3 (dynein light chain Tctex-type 3)
- IL4 (interleukin 4)
- GH1 (growth hormone 1)
- EIF4EBP1 (eukaryotic translation initiation factor 4E binding protein 1)
- PLCD1 (phospholipase C delta 1)
- POMC (proopiomelanocortin)
- HCRT (hypocretin neuropeptide precursor)
- PRKCB (protein kinase C beta)
- VHL (von Hippel-Lindau tumor suppressor)
- DYNLT1 (dynein light chain Tctex-type 1)
- OPRK1 (opioid receptor kappa 1)
- GHRL (ghrelin and obestatin prepropeptide)
- CASP9 (caspase 9)
- PRKCZ (protein kinase C zeta)
- ARRB1 (arrestin beta 1)
- CAMKK2 (calcium/calmodulin dependent protein kinase kinase 2)
- PRKCA (protein kinase C alpha)
- IL10 (interleukin 10)
- GNA11 (G protein subunit alpha 11)
- RUNX2 (RUNX family transcription factor 2)
- PIK3R1 (phosphoinositide-3-kinase regulatory subunit 1)
- PRKCE (protein kinase C epsilon)
- CXCL2 (C-X-C motif chemokine ligand 2)
- CASP3 (caspase 3)
- SLC1A2 (solute carrier family 1 member 2)
- MAPK14 (mitogen-activated protein kinase 14)
- FSHB (follicle stimulating hormone subunit beta)
- EIF4B (eukaryotic translation initiation factor 4B)
- PRKD1 (protein kinase D1)
- RPS6KB1 (ribosomal protein S6 kinase B1)
- PRKAA1 (protein kinase AMP-activated catalytic subunit alpha 1)
- SGK1 (serum/glucocorticoid regulated kinase 1)
- NPFFR1 (neuropeptide FF receptor 1)
- SLC2A1 (solute carrier family 2 member 1)
- STAT3 (signal transducer and activator of transcription 3)
- TNF (tumor necrosis factor)
- GNAS (GNAS complex locus)
- TH (tyrosine hydroxylase)
- MAPK7 (mitogen-activated protein kinase 7)
- MAPK8 (mitogen-activated protein kinase 8)
- ARRB2 (arrestin beta 2)
- MAP2K1 (mitogen-activated protein kinase kinase 1)
- HCRTR1 (hypocretin receptor 1)
- PLD1 (phospholipase D1)
- CCK (cholecystokinin)
- PDPK1 (3-phosphoinositide dependent protein kinase 1)
- SMAD1 (SMAD family member 1)
- STAR (steroidogenic acute regulatory protein)
- MAP2K2 (mitogen-activated protein kinase kinase 2)
- NPY (neuropeptide Y)
- RPS6 (ribosomal protein S6)
- SLC2A4 (solute carrier family 2 member 4)
- GNAI1 (G protein subunit alpha i1)
- GRIA1 (glutamate ionotropic receptor AMPA type subunit 1)
- SMAD5 (SMAD family member 5)
- IL1B (interleukin 1 beta)
- HIF1A (hypoxia inducible factor 1 subunit alpha)
- PIK3R2 (phosphoinositide-3-kinase regulatory subunit 2)
- LHB (luteinizing hormone subunit beta)
- MAPK9 (mitogen-activated protein kinase 9)
- NPVF (neuropeptide VF precursor)
- IL9 (interleukin 9)
- CXCL8 (C-X-C motif chemokine ligand 8)
- DAGLA (diacylglycerol lipase alpha)
- IL6 (interleukin 6)
- GNRH1 (gonadotropin releasing hormone 1)
- MTOR (mechanistic target of rapamycin kinase)
- PTPN11 (protein tyrosine phosphatase non-receptor type 11)
- HCRTR2 (hypocretin receptor 2)
- GCG (glucagon)
- LEP (leptin)
- NOX4 (NADPH oxidase 4)
- CREB1 (cAMP responsive element binding protein 1)
- PDK1 (pyruvate dehydrogenase kinase 1)
- BMP7 (bone morphogenetic protein 7)
- PDHB (pyruvate dehydrogenase E1 subunit beta)
- BGLAP (bone gamma-carboxyglutamate protein)
- MAPK3 (mitogen-activated protein kinase 3)
- PRKCD (protein kinase C delta)
- GNAQ (G protein subunit alpha q)
- FOXO1 (forkhead box O1)
- RRAGC (Ras related GTP binding C)
- NFE2L2 (NFE2 like bZIP transcription factor 2)
- MAPK1 (mitogen-activated protein kinase 1)
